microRNA set: SLC25A42
Species: Homo sapiens
Database: miEAA, NPInter mature

microRNAs (12):
hsa-miR-149-3p, hsa-miR-15a-3p, hsa-miR-15b-3p, hsa-miR-16-1-3p, hsa-miR-195-3p, hsa-miR-3157-5p, hsa-miR-424-3p, hsa-miR-4291, hsa-miR-497-3p, hsa-miR-575, hsa-miR-589-3p, hsa-miR-92a-2-5p
